Organism: Homo sapiens
Source: Enrichr library Rummagene kinases
Set type: gene sets mined from supplementary tables of open-access papers
Resource: https://rummagene.com/

Genes (180):
COL6A2, ARHGAP45, AQR, ARID3A, CAMP, BDKRB1, ACAA1, EIF3D, BCL2L11, BAD, ALMS1, ANAPC7, AP1M1, ALYREF, BARD1, ACOX1, G6PD, ANXA1, ACTL6A, EXOSC1, ACSL6, CD9, ALG1L2, ANXA6, CARM1,
ATP6V0E1, BSG, EIF5B, COMMD7, ADORA1, DUSP6, CD59, ARHGAP10, ADRB1, ARF6, AP1G1, ARSB, ATF2, ACSL1, CCNG1, AGPAT2, ADGRE1, KHDRBS1, ARPC5, DHTKD1, ADM, KDM2B, DDX5, IFI35, CAPN2,
ADI1, CUL3, AK2, CENPL, BLVRB, COQ6, B4GAT1, BANF1, CASP8, ANAPC16, CAV1, CDK8, EGFR, ACTR5, DNMT1, ALDH3A2, APOL1, ARHGEF19, BCAR1, ACOX2, CLIP1, DPH3P1, ADAMTS2, CHEK1, ARHGEF2,
ADRB2, BCAP31, AURKA, MYO5B, AMPD2, CXCL1, ATG5, ASXL1, ATP6V1C2, ATP5MC3, APOL2, ALAD, AR, AKR1B10, ALDH3A1, FBLIM1, FZD5, ACTA2, CD151, CKB, ADM2, CIAO2B, ABL2, ASNS, ATP1A4,
ATP2A3, APOA4, BMP2, ALG1, CDC16, ACTN1, ARID4A, ABCG2, DOT1L, EXOSC5, INPP1, DDX55, CPSF2, AKR1B15, ASF1A, AXL, ADAMTSL1, ANO1, ACOT8, EIF3M, ARF4, CXCL3, DUSP5, AXIN2, B2M,
ACTR8, CDH24, ANAPC10, CDC25A, CHCHD4, BLM, CST3, ATP6V1B2, ADAM12, B4GALT5, CDK7, MSH2, ACSL5, GFM1, ACTR1A, CKMT2, ALOX5, FYN, BCO1, ATP5F1EP2, ATP5F1B, AP1S1, EPHB2, COX5B, DPH3,
ALDH1A1, CDH1, CSK, AMDHD2, ACAT1, ARID1A, DCUN1D4, ADH4, ADCY6, IL12A, LYN, CTSZ, ARFGAP2, CYP2S1, GHR, CACNG1, CHD8, CTR9, ASPH, BID, ATAD2, CXCL2, BAG3, ATP5F1E, BNIP1,
CAP2, ATP6AP2, HNRNPF, ARHGAP29, CPB2

Gene list: PMC6436215-13073 2019 626 MOESM2 ESM.xlsx-NCM-CAMK2B CAMK2B
Study: PMC6436215
